Structure: embryo (part 8 of 14)
Species: Mus musculus
Database: Alliance of Genome Resources curated wild-type expression
Identifier: EMAPA:16039
Parent terms: part of mouse; part of conceptus
Child terms with annotated genes: inner cell mass (905); epiblast (183); body cavity or lining (927); embryo endoderm (455); embryo ectoderm (9608); embryo mesoderm (699); primitive streak (356); organ system (15380); branchial arch (1549); tail bud (85); epithelium (5537); mesendoderm (34); connective tissue (2614); organ (14810); embryo mesenchyme (4473); body region (13315)
Aspect: anatomical structure
Further genes annotated only to more specific terms: 9537

Genes expressed here, continued:
- Tff2: (TS26, RT-PCR) PMID:12466854; (TS20, RT-PCR) PMID:12466854; 2 more
- Nfe2l2: (TS25, northern) PMID:8887638; (TS25, northern) PMID:8943040; 4 more
- Trip12: (TS15, knock-in reporter) PMID:22028794
- Lss: (TS13, RT-PCR) PMID:12466854; (TS20, RT-PCR) PMID:12466854; 2 more
- Fgf16: (TS14, RT-PCR) PMID:18773497
- Tfap2e (transcription factor AP-2, epsilon): (TS19, RT-PCR) PMID:15305293; (TS21, RT-PCR) PMID:15305293; 7 more
- Osbpl1a: (TS10, RT-PCR) PMID:12215260; (TS20, RT-PCR) PMID:12215260
- Cnppd1: (TS20, knock-in reporter) PMID:24194600
- Trmt2a: (TS16, RT-PCR) PMID:14614146; (TS22, RT-PCR) PMID:14614146
- Havcr2: (TS11, RT-PCR) PMID:21858045
- Pygl (liver glycogen phosphorylase): (TS13, RNA in situ) PMID:18973680; (TS11, RNA in situ) PMID:18973680
- Mirc28: (TS19, knock-in reporter) PMID:22570807
- Mast3: (TS20, knock-in reporter) PMID:24194600
- Elk1: (TS20, knock-in reporter) PMID:24194600
- Med11: (TS20, knock-in reporter) PMID:24194600
- Rrp15: (TS25, RNA in situ) PMID:17163456; (TS14, RNA in situ) PMID:17163456; 2 more
- Mmd: (TS17, RT-PCR) PMID:18769639; (TS20, RT-PCR) PMID:18769639
- Plg: (TS17, RT-PCR) PMID:11154109; (TS21, RT-PCR) PMID:11154109; 6 more
- Clec3b: (TS22, northern) PMID:9705231; (TS20, northern) PMID:9705231; 7 more
- Mpdu1: (TS24, RNA in situ) PMID:15226823
- Tuba1a: (TS16, northern) PMID:3839797; (TS12, northern) PMID:3839797; 2 more
- Ccdc80 (coiled-coil domain containing 80): (TS10, northern) PMID:15325258; (TS23, northern) PMID:15325258; 2 more
- Cand1: (TS10, northern) PMID:10441524; (TS25, northern) PMID:10441524; 3 more
- C2cd3 (C2 calcium-dependent domain containing 3): (TS17, knock-in reporter) PMID:34211969; (TS15, western) PMID:34211969
- Cntfr: (TS19, RNA in situ) PMID:26238476; (TS10, RT-PCR) PMID:15051883; 3 more
- Rwdd2b: (TS21, RNA in situ) PMID:10729227; (TS10, northern) PMID:10729227; 7 more
- Cldn4: (TS23, northern) PMID:9878248; (TS25, northern) PMID:9878248; 2 more
- Pecam1 (platelet/endothelial cell adhesion molecule 1): (TS11, western) PMID:9137078; (TS20, RT-PCR) PMID:16956626; 36 more
- Tspo: (TS10, RT-PCR) PMID:14630713; (TS10, RT-PCR) PMID:19729679; 6 more
- Hlcs: (TS15, RNA in situ) PMID:12466855; (TS15, RT-PCR) PMID:12466854
- Srd5a3: (TS20, knock-in reporter) PMID:24194600; (TS20, knock-in reporter) PMID:20637498; 1 more
- Malat1 (metastasis associated lung adenocarcinoma transcript 1 (non-coding RNA)): (TS15, RNA in situ) PMID:22718948; (TS23, RT-PCR) PMID:28819115; 7 more
- Acsf2 (acyl-CoA synthetase family member 2): (TS20, knock-in reporter) PMID:24194600
- Nemf: (TS20, knock-in reporter) PMID:24194600
- Ran (RAN, member RAS oncogene family): (TS14, RNA in situ) PMID:20028981
- Scgb3a1: (TS26, northern) PMID:12175512; (TS09, northern) PMID:12175512
- Ttc3: (TS14, RNA in situ) PMID:10473140; (TS15, RNA in situ) PMID:12466855; 8 more
- Snrpn: (TS15, northern) PMID:8565838; (TS15, northern) PMID:11934864; 8 more
- Phka2: (TS20, knock-in reporter) PMID:24194600
- Gclc: (TS21, RT-PCR) PMID:9582278; (TS24, western) PMID:10966520; 4 more
- Plekha3: (TS20, knock-in reporter) PMID:24194600
- Gjb2: (TS15, nuclease S1) PMID:2060697; (TS17, RNA in situ) PMID:20510229; 4 more
- Rbmx: (TS13, RNA in situ) PMID:18973680; (TS11, RNA in situ) PMID:18973680
- Nsrp1 (nuclear speckle regulatory protein 1): (TS23, RT-PCR) PMID:34037780; (TS19, immunohistochemistry) PMID:34037780; 3 more
- Lrrc49: (TS20, knock-in reporter) PMID:24194600
- Adamts8: (TS18, northern) PMID:10610729; (TS11, RT-PCR) PMID:20637190; 3 more
- T: (TS11, western) PMID:38401832; (TS20, RT-PCR) PMID:38401832; 131 more
- Mir465b-2: (TS11, RT-PCR) PMID:35677715; (TS17, RT-PCR) PMID:35677715
- Chga: (TS24, RNA in situ) PMID:15226823; (TS23, RT-PCR)
- Nars2: (TS11, RT-PCR); (TS13, RT-PCR); 1 more
- Atp1b1: (TS23, RT-PCR) PMID:14656723; (TS22, RT-PCR) PMID:14656723; 6 more
- Khdc1a: (TS13, RT-PCR) PMID:20668163
- Akr1a1: (TS11, RNA in situ) PMID:10842086
- Pax7: (TS15, western) PMID:35645295; (TS18, western) PMID:35645295; 21 more
- B4galt7: (TS24, RNA in situ) PMID:15226823
- Rbpms: (TS19, RNA in situ) PMID:40602408
- Mdh1 (malate dehydrogenase 1, NAD (soluble)): (TS22, RNA in situ) PMID:17626619
- Mcm6: (TS11, RT-PCR) PMID:9811942
- Slc22a28: (TS18, RT-PCR) PMID:19417012; (TS23, RT-PCR) PMID:19417012; 2 more
- Zeb1: (TS19, knock-in reporter) PMID:9389660; (TS19, knock-in reporter) PMID:16598713; 17 more
- Cd40: (TS23, RT-PCR)
- Adamts20: (TS23, northern) PMID:12925592; (TS18, northern) PMID:12925592; 1 more
- Six2: (TS22, immunohistochemistry) PMID:9551859; (TS14, RNA in situ) PMID:28122228; 5 more
- Gabpb1: (TS20, northern) PMID:15656975; (TS23, northern) PMID:15656975; 2 more
- Vps26b: (TS15, RNA in situ) PMID:16190980; (TS20, RNA in situ) PMID:16190980; 2 more
- Ptprv: (TS07, RT-PCR) PMID:8951793; (TS09, RT-PCR) PMID:8951793; 2 more
- Tle4: (TS15, western) PMID:16002402
- Rnf13 (ring finger protein 13): (TS20, knock-in reporter) PMID:24194600
- Muc1 (mucin 1, transmembrane): (TS22, RT-PCR) PMID:1425334; (TS16, RT-PCR) PMID:1425334; 1 more
- Lmo3: (TS22, northern) PMID:1507224; (TS26, northern) PMID:1507224; 3 more
- Pygb: (TS11, RNA in situ) PMID:18973680
- Fstl5: (TS23, RNA in situ) PMID:33105483
- Hmx2: (TS19, RNase protection) PMID:11091080
- Ctxn1: (TS24, RNA in situ) PMID:15226823
- Gps1: (TS17, northern) PMID:15183309; (TS23, northern) PMID:15183309; 4 more
- Kif4: (TS10, RNA in situ) PMID:23362347; (TS11, RNA in situ) PMID:23362347
- Tcf19: (TS17, RNA in situ) PMID:23860123
- Lrp6: (TS22, RT-PCR) PMID:19653321; (TS20, western) PMID:19653321; 11 more
- Adam33: (TS20, RT-PCR) PMID:11897009; (TS26, RT-PCR) PMID:11897009; 2 more
- Polr1d: (TS13, RT-PCR); (TS11, RT-PCR); 1 more
- Pum2: (TS23, RNA in situ) PMID:21267068
- Ankk1 (ankyrin repeat and kinase domain containing 1): (TS25, RT-PCR) PMID:19853839; (TS23, RT-PCR) PMID:19853839; 2 more
- Efnb2: (TS20, western) PMID:21539827; (TS17, RT-PCR) PMID:19538749; 2 more
- Sco2: (TS22, northern) PMID:20864674; (TS12, RT-PCR) PMID:26334721
- D11Pas77: (TS22, RT-PCR) PMID:12383505; (TS17, RT-PCR) PMID:12383505
- AA465934: (TS17, RT-PCR) PMID:12383505; (TS15, RT-PCR) PMID:30070635; 1 more
- Erc2: (TS13, RNA in situ) PMID:22008794
- Hoxa11: (TS17, northern) PMID:7789268; (TS19, RNA in situ) PMID:9510030; 17 more
- Zmat3: (TS13, RT-PCR) PMID:18246078
- Prlr: (TS23, RT-PCR)
- Hephl1: (TS26, western) PMID:20685892; (TS26, RT-PCR) PMID:20685892
- Thbd: (TS10, northern) PMID:12195698; (TS25, northern) PMID:12195698; 10 more
- Ccdc92 (coiled-coil domain containing 92): (TS15, RNA in situ) PMID:20178780; (TS15, RT-PCR) PMID:20178780
- Fgfbp3: (TS19, RNA in situ) PMID:26238476
- Peg13: (TS24, RNA in situ) PMID:15226823
- Csn1s1: (TS23, RT-PCR)
- Ncald: (TS20, knock-in reporter) PMID:24194600
- Ppm1d: (TS20, RT-PCR) PMID:10756097; (TS13, RT-PCR) PMID:10756097; 4 more
- Ntf3: (TS19, knock-in reporter) PMID:8982156
- Crygf: (TS16, RT-PCR) PMID:14648843
- Hsp90aa1 (heat shock protein 90, alpha (cytosolic), class A member 1): (TS19, western) PMID:12748967; (TS15, western) PMID:12748967; 5 more
- Hoxa6: (TS13, RT-PCR) PMID:28188179; (TS13, RT-PCR) PMID:25099890; 11 more
- Cbfa2t3: (TS25, northern) PMID:10022820; (TS23, northern) PMID:10022820; 2 more
- Atp1b2 (ATPase, Na+/K+ transporting, beta 2 polypeptide): (TS23, RT-PCR) PMID:14656723; (TS22, RT-PCR) PMID:14656723; 7 more
- Egfl7: (TS11, knock-in reporter) PMID:9986727; (TS11, northern) PMID:15162510; 13 more
- Nomo1 (nodal modulator 1): (TS23, RNA in situ) PMID:21267068; (TS24, RNA in situ) PMID:15226823
- Cryge: (TS21, RT-PCR) PMID:30802441; (TS16, RT-PCR) PMID:14648843
- Rplp2: (TS24, RNA in situ) PMID:15226823
- Efna5: (TS13, RT-PCR) PMID:8903354; (TS17, RT-PCR) PMID:8903354; 3 more
- Tbxas1: (TS23, RT-PCR) PMID:12745259; (TS25, RT-PCR) PMID:12745259
- Vhl: (TS20, RNA in situ) PMID:9256442; (TS17, RNA in situ) PMID:8521303; 1 more
- Art1: (TS25, RT-PCR) PMID:11587854; (TS18, RT-PCR) PMID:11587854; 3 more
- Col10a1: (TS25, northern) PMID:10213081; (TS23, northern) PMID:10213081; 1 more
- Plxna4 (plexin A4): (TS20, northern) PMID:15721238; (TS20, RT-PCR) PMID:15721238
- Rad51d: (TS17, RT-PCR) PMID:12383505; (TS22, RT-PCR) PMID:12383505
- Gmppa: (TS25, RNA in situ) PMID:24035193
- Rbx1: (TS09, immunohistochemistry) PMID:19325126
- Pex6: (TS11, RT-PCR) PMID:17937387; (TS15, RT-PCR) PMID:17937387
- Muc16: (TS19, RT-PCR) PMID:18637025
- D11Pas14: (TS17, RT-PCR) PMID:12383505; (TS22, RT-PCR) PMID:12383505
- Lima1: (TS10, RT-PCR) PMID:11179679; (TS23, RT-PCR) PMID:11179679; 3 more
- Mfap2: (TS21, northern) PMID:8262979; (TS11, RNA in situ) PMID:18973680; 2 more
- Zfp142: (TS21, northern) PMID:15031101
- Mea1: (TS23, RT-PCR)
- Pinx1 (PIN2/TERF1 interacting, telomerase inhibitor 1): (TS15, RT-PCR) PMID:21436583
- Arnt: (TS15, RNA in situ) PMID:8561800; (TS15, RNA in situ) PMID:8657146; 9 more
- Hspa13: (TS15, RNA in situ) PMID:12466855; (TS20, RT-PCR) PMID:12466854; 4 more
- Prc1: (TS21, RNA in situ) PMID:10727870; (TS15, RNA in situ) PMID:10727870; 1 more
- Asgr2: (TS17, RT-PCR) PMID:20376577
- Slc22a3 (solute carrier family 22 (organic cation transporter), member 3): (TS11, RT-PCR) PMID:11641723; (TS23, RNA in situ) PMID:21267068
- Kat2b: (TS17, western) PMID:15937931; (TS21, northern) PMID:9742083
- Plxna1 (plexin A1): (TS20, RNA in situ) PMID:11688557
- Cdh12 (cadherin 12): (TS20, RT-PCR) PMID:20723620; (TS23, RT-PCR) PMID:20723620
- Epha1 (Eph receptor A1): (TS13, RNA in situ) PMID:35299237; (TS20, northern) PMID:8552593; 1 more
- Sphk1: (TS19, RT-PCR) PMID:16434032; (TS25, northern) PMID:10751414; 8 more
- Actb: (TS10, northern) PMID:11318609; (TS14, RT-PCR) PMID:27217161; 7 more
- Adipor1: (TS20, RT-PCR) PMID:18769639; (TS17, RT-PCR) PMID:18769639
- Oxtr: (TS20, knock-in reporter) PMID:24194600
- Ptrh2: (TS23, RNA in situ) PMID:21267068; (TS22, western) PMID:18218778
- Dgcr8: (TS18, northern) PMID:12705904; (TS10, northern) PMID:12705904; 4 more
- Lpcat1: (TS24, RNA in situ) PMID:15226823
- Mir19b-1 (microRNA 19b-1): (TS13, RT-PCR) PMID:21660949; (TS17, RNA in situ) PMID:16369549; 3 more
- Sp5: (TS15, RNA in situ) PMID:17509151; (TS20, knock-in reporter) PMID:24194600; 1 more
- Kdm3a: (TS09, immunohistochemistry) PMID:29526734; (TS15, RNA in situ) PMID:25336743
- Pcdh7: (TS25, RT-PCR) PMID:22415368
- Or52e19b: (TS13, immunohistochemistry) PMID:26116001; (TS17, immunohistochemistry) PMID:26116001; 1 more
- Hes7: (TS15, northern) PMID:11260262
- Sirpa: (TS25, northern) PMID:9070220; (TS23, RNA in situ) PMID:21267068; 3 more
- Nfkbil1 (nuclear factor of kappa light polypeptide gene enhancer in B cells inhibitor like 1): (TS23, RNA in situ) PMID:21267068
- Ufm1: (TS23, RT-PCR) PMID:16880404
- Smarca4: (TS14, immunohistochemistry) PMID:11231080; (TS25, northern) PMID:7904967; 36 more
- Stra6: (TS22, RT-PCR) PMID:24733397; (TS22, RT-PCR) PMID:18093970
- Phb1: (TS09, knock-in reporter) PMID:17932104
- Tulp3: (TS17, RNA in situ) PMID:11406614; (TS17, knock-in reporter) PMID:11406614
- Vps36 (vacuolar protein sorting 36): (TS19, RNA in situ) PMID:37573008; (TS15, RNA in situ) PMID:37573008; 2 more
- Mmut: (TS17, RNA in situ) PMID:23022071
- Maff: (TS20, RT-PCR) PMID:10409670
- Mir181a-2 (microRNA 181a-2): (TS15, RNA in situ) PMID:16369549; (TS17, RNA in situ) PMID:16369549
- Gpr34: (TS18, RT-PCR) PMID:16338117; (TS10, RT-PCR) PMID:16338117; 2 more
- H2-T5: (TS20, RT-PCR) PMID:18416856; (TS19, RT-PCR) PMID:18416856; 2 more
- Or4e5: (TS21, RNA in situ) PMID:20668191; (TS21, immunohistochemistry) PMID:20668191
- Zwint: (TS26, RT-PCR) PMID:28609438; (TS11, RT-PCR); 3 more
- Tsc1: (TS18, northern) PMID:11438694; (TS15, northern) PMID:11438694; 2 more
- Phlda2: (TS17, RT-PCR) PMID:17245608; (TS17, RT-PCR) PMID:20168089; 1 more
- Casq1: (TS13, RT-PCR) PMID:11401431; (TS15, RT-PCR) PMID:11401431; 1 more
- Usf1 (upstream transcription factor 1): (TS17, RNA in situ) PMID:14720510; (TS25, RT-PCR) PMID:14720510; 2 more
- Slc30a9: (TS15, RNA in situ) PMID:42093611; (TS15, RNA in situ); 2 more
- Foxd3: (TS09, RNA in situ) PMID:9767163; (TS11, RNA in situ) PMID:9767163
- Ngf: (TS23, RT-PCR)
- Tmsb15l: (TS17, RT-PCR) PMID:19233202; (TS21, RT-PCR) PMID:19233202; 9 more
- Dbx1 (developing brain homeobox 1): (TS15, RT-PCR) PMID:27026076; (TS15, RT-PCR) PMID:18003640; 2 more
- S100g: (TS14, northern) PMID:7588067; (TS13, northern) PMID:7588067
- Hand1 (heart and neural crest derivatives expressed 1): (TS13, RT-PCR) PMID:9876177; (TS23, RNase protection) PMID:7649392; 9 more
- Dab1: (TS23, northern) PMID:9292716; (TS25, northern) PMID:9292716; 3 more
- Chp1: (TS13, RNA in situ); (TS13, RNA in situ) PMID:42093611; 3 more
- Mbd3: (TS09, immunohistochemistry) PMID:17287250; (TS06, immunohistochemistry) PMID:17287250
- Timp3: (TS20, knock-in reporter) PMID:24194600
- Magea8: (TS10, RT-PCR)
- Tial1: (TS13, RT-PCR) PMID:23463509
- Mgmt: (TS17, RNA in situ) PMID:26238476; (TS19, RNA in situ) PMID:26238476
- Nhlh2: (TS17, northern) PMID:1633105; (TS21, northern) PMID:1633105; 2 more
- Esyt2: (TS17, knock-in reporter) PMID:25486202; (TS20, knock-in reporter) PMID:25486202; 1 more
- St8sia6: (TS12, RNA in situ) PMID:22008794; (TS14, RNA in situ) PMID:22008794; 1 more
- Lin28b: (TS20, knock-in reporter) PMID:24194600; (TS10, RT-PCR) PMID:30026265; 1 more
- F11r: (TS24, RT-PCR) PMID:16914739; (TS22, RT-PCR) PMID:16914739; 2 more
- Jtb: (TS21, RNA in situ) PMID:41155247
- Fgf9: (TS19, RT-PCR) PMID:20833365; (TS23, RT-PCR); 1 more
- Col4a4: (TS17, RT-PCR) PMID:14998921; (TS15, RT-PCR) PMID:14998921
- Megf8: (TS13, RNA in situ) PMID:24052814; (TS11, knock-in reporter) PMID:32203821; 9 more
- Gtf2h3: (TS15, RT-PCR) PMID:20178780; (TS15, RNA in situ) PMID:20178780
- Cmklr2: (TS25, RT-PCR) PMID:24589776; (TS13, RT-PCR) PMID:24589776
- Tln2: (TS20, western) PMID:22925892
- Peg10: (TS17, RNA in situ) PMID:12533789; (TS22, RNA in situ) PMID:15716091; 13 more
- Tcf7l2: (TS17, RT-PCR) PMID:21856776; (TS20, RT-PCR) PMID:21856776; 12 more
- Prdx1: (TS13, northern) PMID:10548725; (TS11, RT-PCR) PMID:17697936; 3 more
- Casp14: (TS25, northern) PMID:9792675; (TS23, northern) PMID:9792675; 2 more
- Mecp2: (TS18, RNA in situ) PMID:15780747; (TS17, RNA in situ) PMID:10369871; 3 more
- Prkd3: (TS13, RT-PCR) PMID:16377259; (TS17, RT-PCR) PMID:16377259; 7 more
- Cldn17: (TS15, RT-PCR) PMID:12466854
- Slx9 (SLX9 ribosome biogenesis factor): (TS13, RT-PCR) PMID:12466854; (TS15, RNA in situ) PMID:12466855; 1 more
- Ift74: (TS15, RT-PCR) PMID:27340223; (TS20, knock-in reporter) PMID:24194600
- Fosl1: (TS19, knock-in reporter) PMID:11044407; (TS24, RNA in situ) PMID:7700631; 1 more
- Prss34: (TS23, RT-PCR) PMID:14583634; (TS25, RT-PCR) PMID:14583634
- Gprc6a: (TS10, RT-PCR) PMID:15816861; (TS23, western) PMID:15816861; 4 more
- Rr563: (TS19, northern) PMID:11874916; (TS21, northern) PMID:11874916; 1 more
- Ca14 (carbonic anhydrase 14): (TS10, RT-PCR) PMID:30026265
- Rasa3 (RAS p21 protein activator 3): (TS20, knock-in reporter) PMID:24194600; (TS24, RNA in situ) PMID:15226823
- Cgrrf1: (TS24, RNA in situ) PMID:15226823
- Hnrnpab (heterogeneous nuclear ribonucleoprotein A/B): (TS17, RNA in situ) PMID:12533789
- Gdf9: (TS25, RT-PCR) PMID:15342483
- Agl: (TS11, RNA in situ) PMID:18973680; (TS13, RNA in situ) PMID:18973680
- B3gat1: (TS20, RNA in situ) PMID:15939374; (TS23, RNA in situ) PMID:15939374
- Hamp: (TS15, RT-PCR) PMID:16787915
- Fem1a: (TS23, northern) PMID:9828124; (TS25, northern) PMID:9828124; 2 more
- Tgfbrap1: (TS25, northern) PMID:20961651; (TS11, RT-PCR) PMID:20961651; 4 more
- Slc25a28 (solute carrier family 25, member 28): (TS22, RNA in situ) PMID:16511496
- Nsun6: (TS15, RNA in situ) PMID:23816522; (TS17, RNA in situ) PMID:23816522; 1 more
- Pibf1: (TS20, knock-in reporter) PMID:24194600
- Mgst1: (TS13, RNA in situ) PMID:18973680
- Jazf1: (TS19, RNA in situ) PMID:26238476
- Arpc5l: (TS20, knock-in reporter) PMID:24194600
- Pbx2: (TS17, western) PMID:10381567; (TS20, western) PMID:10381567; 4 more
- Kif21a: (TS25, northern) PMID:14595441; (TS24, northern) PMID:14595441; 11 more
- Hus1: (TS20, northern) PMID:10395797; (TS15, northern) PMID:10395797
- Cfap276: (TS25, RT-PCR) PMID:31199454; (TS23, RT-PCR) PMID:31199454
- Scg2: (TS20, knock-in reporter) PMID:24194600; (TS23, RT-PCR)
- Vps4a: (TS17, RNA in situ) PMID:37573008; (TS15, RNA in situ) PMID:37573008; 2 more
- Ddx1: (TS17, RNA in situ) PMID:12533789
- Trpm6: (TS21, northern) PMID:19692351; (TS09, northern) PMID:19692351; 10 more
- Tph1: (TS17, RT-PCR) PMID:28031476
- Tll1: (TS21, RT-PCR) PMID:10331975
- Dnajb13: (TS13, RNA in situ) PMID:22008794
- Brdt: (TS15, RT-PCR) PMID:21057502
- Cggbp1: (TS18, northern) PMID:14667814; (TS25, northern) PMID:14667814; 2 more
- Sqstm1 (sequestosome 1): (TS23, RT-PCR); (TS17, western) PMID:29775594; 1 more
- Kcnk1: (TS19, northern) PMID:9559671; (TS23, northern) PMID:9559671; 2 more
- Ins2: (TS22, RT-PCR) PMID:10078553; (TS22, RT-PCR) PMID:9465295; 15 more
- Mgat5: (TS21, RNA in situ) PMID:24105809; (TS11, knock-in reporter) PMID:10700233
- Scarb1: (TS23, RT-PCR) PMID:15265030; (TS25, RT-PCR) PMID:15265030; 2 more
- Ring1: (TS16, RT-PCR) PMID:15112104; (TS09, RT-PCR) PMID:15112104; 1 more
- Alb: (TS13, RT-PCR) PMID:11027604; (TS24, RT-PCR) PMID:27904043; 6 more
- Mid1ip1: (TS15, RNA in situ) PMID:15070402
- Eogt (EGF domain specific O-linked N-acetylglucosamine transferase): (TS23, RNA in situ) PMID:21267068
- Bcl2l1: (TS23, RT-PCR); (TS13, nuclease S1) PMID:7607090; 10 more
- Mir744: (TS09, RT-PCR) PMID:23390484
- Cldn6: (TS11, RT-PCR) PMID:18213590; (TS15, RNA in situ) PMID:20533405; 6 more
- Htr2a: (TS14, RT-PCR) PMID:9165122; (TS17, RT-PCR) PMID:28031476; 4 more
- Miip: (TS11, RT-PCR) PMID:9811942
- Vgll3: (TS15, RT-PCR) PMID:19118645; (TS17, RT-PCR) PMID:19118645; 3 more
- Itm2c: (TS17, RNA in situ) PMID:15998744
- Mtrfr: (TS15, RNA in situ) PMID:20178780; (TS15, RT-PCR) PMID:20178780
- Yes1: (TS25, northern) PMID:8570184
- Ada: (TS23, RT-PCR); (TS21, RNase protection) PMID:9478961; 1 more
- Mafb: (TS13, RNA in situ) PMID:8001130; (TS15, RNA in situ) PMID:8001130
- Mpzl2: (TS19, RT-PCR) PMID:9585423; (TS17, RT-PCR) PMID:9585423; 3 more
- Nedd8: (TS22, northern) PMID:15183309; (TS23, northern) PMID:15183309; 7 more
- Ptprc: (TS11, immunohistochemistry) PMID:36318802; (TS23, RNA in situ) PMID:21267068; 3 more
- Tcp1 (t-complex protein 1): (TS21, northern) PMID:1383093; (TS18, RNA in situ) PMID:15339983; 2 more
- Steap2: (TS20, knock-in reporter) PMID:24194600
- Tfeb: (TS25, northern) PMID:9806910; (TS18, northern) PMID:9806910; 5 more
- F10: (TS15, RT-PCR) PMID:11154109; (TS22, RT-PCR) PMID:11154109; 6 more
- Dnajb3: (TS20, knock-in reporter) PMID:24194600
- Atn1: (TS25, northern) PMID:9070948; (TS23, northern) PMID:9070948; 2 more
- Rint1: (TS20, knock-in reporter) PMID:24194600
- A2ml1: (TS25, RT-PCR) PMID:30899053; (TS18, RT-PCR) PMID:30899053
- Nkx3-1: (TS25, RT-PCR) PMID:9142502; (TS23, RT-PCR) PMID:9142502; 1 more
- Rtn2: (TS23, northern) PMID:9530622; (TS17, northern) PMID:9530622; 3 more
- Ddah1: (TS15, RNA in situ) PMID:19757398
- Clcn7: (TS11, RT-PCR) PMID:9811942
- Vtcn1: (TS25, RT-PCR) PMID:12920180; (TS23, RT-PCR) PMID:12920180; 2 more
- Fbn2: (TS26, RT-PCR) PMID:40096611; (TS18, RT-PCR) PMID:40096611; 4 more
- Vps26c: (TS23, northern) PMID:9399594; (TS18, northern) PMID:9399594; 7 more
- Npnt: (TS18, northern) PMID:19944102; (TS23, northern) PMID:19944102; 6 more
- Mamdc2: (TS23, RNA in situ) PMID:21267068
- Gad2: (TS25, RT-PCR) PMID:25322942; (TS17, RNA in situ) PMID:10931484; 3 more
- Galns: (TS20, RNA in situ) PMID:20503373; (TS22, RNA in situ) PMID:20503373
- Prdm11: (TS19, RT-PCR) PMID:19050759
- Cd53: (TS23, RT-PCR)
- Ms4a3: (TS25, northern) PMID:15704002; (TS21, northern) PMID:15704002
- Cfl1 (cofilin 1, non-muscle): (TS16, western) PMID:15649475; (TS26, western) PMID:15649475; 11 more
- Calr: (TS13, immunohistochemistry) PMID:23639725; (TS15, western) PMID:12200422; 4 more
- Slc29a1: (TS10, RT-PCR) PMID:11027664; (TS25, RT-PCR) PMID:11027664; 1 more
- Slc22a15: (TS23, RNA in situ) PMID:21267068
- Sult4a1: (TS22, western) PMID:30606728; (TS17, RT-PCR) PMID:30606728; 5 more
- Dync2h1: (TS15, RT-PCR) PMID:27340223; (TS19, RT-PCR) PMID:25294941
- Rab3gap1: (TS24, RNA in situ) PMID:15226823
- Slc22a30: (TS25, RT-PCR) PMID:19417012; (TS23, RT-PCR) PMID:19417012; 2 more
- Tnfrsf22: (TS11, RT-PCR) PMID:22595876; (TS20, RT-PCR) PMID:12102730
- Mir17: (TS17, RNA in situ) PMID:16369549; (TS15, northern) PMID:16582102; 7 more
- Cfap36: (TS24, RNA in situ) PMID:15226823
- Tff1: (TS26, RT-PCR) PMID:12466854; (TS15, RNA in situ) PMID:12466855; 3 more
- Rasa1: (TS20, knock-in reporter) PMID:24194600; (TS20, western) PMID:16166649; 1 more
- Mir219a-2: (TS17, RNA in situ) PMID:16369549; (TS16, RT-PCR) PMID:17597072; 1 more
- Fjx1: (TS10, northern) PMID:10072791; (TS20, northern) PMID:10568747; 6 more
- Ptpru: (TS10, northern) PMID:9272866; (TS10, northern) PMID:9054423; 7 more
- Xbp1: (TS24, northern) PMID:7693055; (TS20, northern) PMID:7693055; 6 more
- Mgp: (TS25, RNase protection) PMID:7754814; (TS15, RNase protection) PMID:7754814; 5 more
- Mrpl28: (TS11, RT-PCR) PMID:32987154; (TS13, RT-PCR) PMID:32987154
- Myo18b: (TS16, RT-PCR) PMID:12547197; (TS24, RT-PCR) PMID:12547197; 1 more
- Tcap: (TS20, RT-PCR) PMID:35149920; (TS24, RT-PCR) PMID:35149920; 6 more
- Pgghg: (TS24, RNA in situ) PMID:15226823
- Adcyap1: (TS17, northern) PMID:9689127
- Fen1: (TS18, RT-PCR) PMID:15967598; (TS10, RT-PCR) PMID:15967598; 2 more
- Lpar5: (TS20, RNA in situ) PMID:18924241; (TS17, RNA in situ) PMID:18924241; 1 more
- Sparcl1: (TS19, RNA in situ) PMID:10611244
- Nme6: (TS23, RNA in situ) PMID:21267068; (TS20, knock-in reporter) PMID:24194600
- En2: (TS22, northern) PMID:2892757; (TS24, northern) PMID:2892757; 19 more
- Cradd: (TS21, RT-PCR) PMID:9806843; (TS10, northern) PMID:9806843; 9 more
- Lmo7: (TS25, northern) PMID:11829485; (TS23, northern) PMID:11829485; 2 more
- Taf6: (TS15, RT-PCR) PMID:27026076
- Nbea: (TS17, northern) PMID:15071111; (TS20, northern) PMID:15071111; 2 more
- Mir9-2: (TS15, RNA in situ) PMID:16369549; (TS16, RT-PCR) PMID:17597072; 1 more
- Gc: (TS17, RT-PCR) PMID:20376577; (TS13, RT-PCR) PMID:37395395
- Metrn: (TS24, RNA in situ) PMID:15226823
- Sh3glb1: (TS20, western) PMID:16227588
- Myh11: (TS23, RT-PCR); (TS21, RNA in situ) PMID:8636144; 2 more
- Smarca2: (TS26, western) PMID:9843504; (TS11, western) PMID:9843504; 5 more
- Papss1: (TS20, RT-PCR) PMID:17436279; (TS21, RT-PCR) PMID:17436279; 1 more
- Mapk8: (TS10, northern) PMID:10230788; (TS21, western) PMID:16217033; 9 more
- Stox2: (TS20, knock-in reporter) PMID:24194600
- Rb1: (TS06, northern) PMID:15968549; (TS06, northern) PMID:15375585; 50 more
- Mrps2: (TS13, RT-PCR) PMID:32987154; (TS11, RT-PCR) PMID:32987154
- Txnrd2: (TS22, RT-PCR) PMID:14614146; (TS11, RT-PCR) PMID:17697936; 1 more
- Dleu7: (TS14, RNA in situ) PMID:22008794
- Mesd: (TS10, northern) PMID:11247670; (TS23, northern) PMID:11247670; 2 more
- Myh7b: (TS09, RT-PCR) PMID:20154144; (TS13, RT-PCR) PMID:20154144
- Pstpip1: (TS10, northern) PMID:10460589; (TS10, northern) PMID:9265651; 6 more
- Mir341: (TS20, RT-PCR) PMID:37372444
- Magea6: (TS10, RT-PCR)
- Phactr3: (TS16, northern) PMID:16974080; (TS24, RNA in situ) PMID:22766235
- Tmem114: (TS10, RT-PCR) PMID:21276448; (TS23, RT-PCR) PMID:21276448; 2 more
- Snx13: (TS17, RT-PCR) PMID:17077144
- Gnb1l: (TS25, northern) PMID:11350118; (TS22, RT-PCR) PMID:14614146; 4 more
- Mrpl13: (TS11, RT-PCR) PMID:32987154; (TS13, RT-PCR) PMID:32987154
- Zcchc8: (TS15, RT-PCR) PMID:20178780; (TS15, RNA in situ) PMID:20178780
- Ly6c2: (TS21, RT-PCR) PMID:36139418
- Runx1: (TS25, northern) PMID:11243869; (TS12, northern) PMID:10903914; 22 more
- Tcof1: (TS14, RNA in situ) PMID:9158147; (TS18, northern) PMID:9299440; 13 more
- Mir7-2: (TS09, RT-PCR) PMID:23390484; (TS16, RT-PCR) PMID:17597072
- Hif1an: (TS20, western) PMID:20399150
- Inpp5e: (TS26, RNA in situ) PMID:19668215; (TS22, RNA in situ) PMID:19668215
- A1cf: (TS20, knock-in reporter) PMID:24194600
- Epha2: (TS12, RNA in situ) PMID:7918100; (TS21, northern) PMID:7918100; 13 more
- Gt(ROSA)26Sor (gene trap ROSA 26, Philippe Soriano): (TS15, RT-PCR) PMID:30070635; (TS15, knock-in reporter) PMID:15865046; 3 more
- Nras: (TS22, western) PMID:10085069
- Rnf4: (TS25, northern) PMID:10849425; (TS25, northern) PMID:9479498; 12 more
- Cbx5: (TS21, western) PMID:10318760; (TS22, western) PMID:10318760; 5 more
- Otor: (TS26, RT-PCR) PMID:11839810
- D11Pas30: (TS17, RT-PCR) PMID:12383505; (TS22, RT-PCR) PMID:12383505
- Npm1: (TS23, RNA in situ) PMID:21267068; (TS06, immunohistochemistry) PMID:30111536
- Ehd2: (TS15, western) PMID:26884322; (TS24, western) PMID:26884322; 4 more
- Adh4: (TS13, RT-PCR) PMID:10753524; (TS11, RT-PCR) PMID:10753524; 2 more
- Oxr1 (oxidation resistance 1): (TS10, northern) PMID:11237729; (TS18, northern) PMID:11237729; 3 more
- U2af1: (TS26, RT-PCR) PMID:12466854; (TS15, RNA in situ) PMID:12466855; 3 more
- Sox3 (SRY (sex determining region Y)-box 3): (TS15, RT-PCR) PMID:27026076; (TS09, RNA in situ) PMID:21185279; 3 more
- Pcdhb16: (TS25, RT-PCR) PMID:22415368
- Arid1b: (TS15, RNA in situ) PMID:21647563; (TS11, RNA in situ) PMID:21647563; 5 more
- Oit3: (TS25, northern) PMID:9032278; (TS23, northern) PMID:9032278
- Tmt1b: (TS20, knock-in reporter) PMID:24194600
- Etv2 (ets variant 2): (TS13, RT-PCR) PMID:25802403; (TS13, RT-PCR) PMID:26396195; 1 more
- Fzd4: (TS07, RT-PCR) PMID:17576136; (TS13, RT-PCR) PMID:17576136; 5 more
- Pofut2: (TS11, knock-in reporter) PMID:20637190; (TS09, knock-in reporter) PMID:20637190; 2 more
- Hs6st3: (TS15, RNA in situ) PMID:15499561
- Ro60: (TS13, RNA in situ) PMID:18973680; (TS11, RNA in situ) PMID:18973680
- Mir30c-1: (TS17, RNA in situ) PMID:16369549
- Zfp704: (TS22, RT-PCR) PMID:17693064; (TS24, RNA in situ) PMID:15226823; 1 more
- Ubash3a: (TS15, RNA in situ) PMID:12466855
- Pkig: (TS13, RNA in situ) PMID:18973680; (TS11, RNA in situ) PMID:18973680
- Hnrnpm: (TS16, RT-PCR) PMID:15112104; (TS09, RT-PCR) PMID:15112104
- Rps4x (ribosomal protein S4, X-linked): (TS23, RT-PCR)
- Rr562: (TS21, northern) PMID:11874916; (TS19, northern) PMID:11874916; 1 more
- Jag1: (TS24, RT-PCR) PMID:10556292; (TS17, RNA in situ) PMID:17572911; 9 more
- Trp53inp1: (TS17, RT-PCR) PMID:21549111; (TS13, RT-PCR) PMID:18246078
- Prickle1: (TS12, RNA in situ) PMID:17937400; (TS17, RNA in situ) PMID:16487141; 2 more
- Hip1r (huntingtin interacting protein 1 related): (TS18, northern) PMID:10613908; (TS23, northern) PMID:10613908; 2 more
- Tubgcp4: (TS09, RT-PCR); (TS13, RT-PCR); 1 more
- Lpar4: (TS10, RT-PCR) PMID:30026265; (TS17, RT-PCR) PMID:16782887; 6 more
- Nt5dc3: (TS19, western) PMID:15827139; (TS15, western) PMID:15827139
- mt-Co1: (TS10, western) PMID:29228266; (TS09, immunohistochemistry) PMID:12370308; 1 more
- Pltp: (TS23, RT-PCR) PMID:15832314; (TS10, RT-PCR) PMID:15832314; 2 more
- Pou3f4: (TS15, RT-PCR) PMID:27026076
- Snapc3: (TS22, RT-PCR) PMID:16980622
- Tradd: (TS14, western) PMID:23982205; (TS14, RT-PCR) PMID:23982205
- Drg1: (TS22, RNA in situ) PMID:37179472; (TS16, RNA in situ) PMID:1280421; 1 more
- Fam181a (family with sequence similarity 181, member A): (TS21, RNA in situ) PMID:26407640; (TS20, RNA in situ) PMID:26407640
- Scd2: (TS11, RNA in situ) PMID:18973680; (TS14, RT-PCR) PMID:22045912
- Mapk15: (TS20, knock-in reporter) PMID:24194600
- Arap3: (TS23, RNA in situ) PMID:21267068
- Nabp2: (TS10, RT-PCR) PMID:23459151; (TS23, RT-PCR) PMID:23459151; 2 more
- Usp48: (TS20, immunohistochemistry) PMID:25575566; (TS23, immunohistochemistry) PMID:25575566; 1 more
- Chn2: (TS23, RNA in situ) PMID:21267068
- Ksr1: (TS17, RT-PCR) PMID:12133899
- Lhx3: (TS17, RNA in situ) PMID:7626792
- Stc2: (TS26, western) PMID:12756295; (TS17, RT-PCR) PMID:17170753
- Memo1: (TS15, RT-PCR) PMID:12466854; (TS13, RT-PCR) PMID:12466854
- Mir1188: (TS20, RT-PCR) PMID:39382697; (TS20, RT-PCR) PMID:37372444
- Kcne3: (TS19, RNA in situ) PMID:26238476; (TS15, RNA in situ) PMID:25336743
- Gdap7: (TS10, RT-PCR) PMID:10217254; (TS20, RT-PCR) PMID:10217254
- Polg: (TS06, knock-in reporter) PMID:26142281
- Wdr83os: (TS24, RNA in situ) PMID:15226823
- Cyp2f2: (TS23, RT-PCR) PMID:12745259; (TS25, RT-PCR) PMID:12745259; 1 more
- Nanog: (TS20, northern) PMID:15582778; (TS11, northern) PMID:12609610; 15 more
- Mrps33: (TS20, RT-PCR) PMID:10217254; (TS11, RT-PCR) PMID:32987154; 2 more
- Unc119b: (TS13, RNA in situ) PMID:18973680; (TS11, RNA in situ) PMID:18973680
- Tiprl: (TS20, knock-in reporter) PMID:24194600
- Ptbp3: (TS17, RT-PCR) PMID:19538749
- Zfp148: (TS22, western) PMID:31455666
- Rock1: (TS23, RT-PCR) PMID:17606625; (TS25, northern) PMID:8772201; 4 more
- Apbb1: (TS16, northern) PMID:8894693
- Ifitm2: (TS25, RT-PCR) PMID:18505827; (TS15, RNA in situ) PMID:14516695; 2 more
- Setd1a: (TS13, knock-in reporter) PMID:24550110; (TS17, knock-in reporter) PMID:24550110; 1 more
- Mir26a-2: (TS15, RNA in situ) PMID:16369549; (TS17, RNA in situ) PMID:16369549
- Mrps25: (TS13, RT-PCR); (TS13, RT-PCR) PMID:32987154; 4 more
- Api5: (TS17, RT-PCR) PMID:19538749
- Mir99a: (TS17, RNA in situ) PMID:16369549
- Glyr1: (TS24, RNA in situ) PMID:15226823
- Trem5 (triggering receptor expressed on myeloid cells 5): (TS19, RNA in situ) PMID:26238476
- Ppip5k2: (TS20, knock-in reporter) PMID:24194600
- Porcn: (TS13, RNA in situ) PMID:21554866; (TS20, RT-PCR) PMID:10866835; 7 more
- Mir181a-1: (TS17, RNA in situ) PMID:16369549; (TS15, RNA in situ) PMID:16369549
- Apoe: (TS17, RT-PCR) PMID:20376577; (TS10, RT-PCR) PMID:15265030; 5 more
- Cbx8 (chromobox 8): (TS18, northern) PMID:10721694; (TS23, northern) PMID:10721694; 2 more
- Tek (TEK receptor tyrosine kinase): (TS17, northern) PMID:8980224; (TS14, RT-PCR) PMID:10700190; 25 more
- Lrfn4: (TS25, northern) PMID:16828986; (TS26, northern) PMID:16828986; 10 more
- Nlk: (TS24, northern) PMID:9448268; (TS17, northern) PMID:9448268; 3 more
- Cpox: (TS14, northern) PMID:7588067; (TS13, northern) PMID:7588067
- Rgs12: (TS22, immunohistochemistry) PMID:16145674
- Ctf1: (TS21, RNA in situ) PMID:8755479; (TS21, RNA in situ) PMID:11160399
- Smchd1 (SMC hinge domain containing 1): (TS20, western) PMID:29281018; (TS23, RNA in situ) PMID:21267068; 2 more
- Cdkn1b: (TS21, western) PMID:16678773; (TS21, western) PMID:15315760; 14 more
- Pi4kb: (TS11, immunohistochemistry) PMID:38230579; (TS06, immunohistochemistry) PMID:38230579; 1 more
- Rps6ka6: (TS15, RNA in situ) PMID:12711546; (TS19, RNA in situ) PMID:12711546
